# embryonic carcinoma cell line

Organism: Mus musculus
Source: TISSUES (Jensen lab), knowledge channel; confidence from 1 to 5
Aspect: BrendaTissueOBO

Genes annotated directly: confidence 4, UniProtKB-RC (13):
Actl6b, Bhlhe40, Cnpy3, Foxd3, Foxh1, Ndn, Pitx2, Pitx3, Poglut2, Pou5f1, Taf3, Tfap2c, Vps35

Identifier: BTO:0001437
Parent terms: is a embryonic cell line
